Organism: Homo sapiens
Source: Enrichr library DisGeNET
Set type: genes associated with a disease
Resource: https://www.disgenet.org

Genes (223):
ABCA1, ACO2, ACOX1, ACSL4, ACY1, ADGRG1, AFG2A, AHSG, ALG13, AMMECR1, ANKLE2, AP4B1, AP4E1, AP4M1, AP4S1, ARFGEF2, ARG1, ARHGEF9, ARID1B, ARX, ASH1L, ASPM, ASXL1, ATIC, ATR,
ATRX, BCAP31, C2CD3, CACNA1D, CACNA1G, CASK, CC2D1A, CD38, CDH15, CDK5RAP2, CDK6, CDKL5, CEP135, CEP152, CEP63, CHD7, CIT, CNNM2, CNTNAP2, CPAP, CPLX1, CSTB, CTBP1, CTNND2, CTSD,
CUL4B, DAG1, DBT, DCX, DDX11, DMD, DMPK, DPAGT1, DYM, DYNC1H1, DYRK1A, EEF1A2, EHMT1, EIF2S3, EML1, EPC2, FAR1, FGD1, FGFR3, FGFRL1, FKRP, FKTN, FOXE1, FOXG1, FUCA1,
GATAD2B, GEMIN2, GLI3, GMPPB, GRIA3, GRIN1, HDAC8, HERC1, HERC2, HNMT, HNRNPU, HTC2, HUWE1, IGF1R, IQSEC2, ITSN1, KCNE5, KCNH1, KCNJ6, KDM5C, KIF14, KIF1A, KIF7, KIRREL3, KLHL7,
KMT2A, KNL1, L1CAM, L2HGDH, LAMA2, LARGE1, LARP7, LETM1, LMAN2L, MAOA, MBD5, MBTPS2, MCPH1, MECP2, MED25, MEF2C, MFSD2A, MGAT2, NAGA, NAGLU, NALCN, NANS, NDE1, NELFA, NEXMIF,
NHERF2, NIN, NIPBL, NKX2-1, NKX2-5, NRXN1, NSD2, OFD1, OTUD6B, PAH, PAX8, PEX1, PEX5, PEX7, PGAP2, PHC1, PHF6, PHYH, PIGA, PIGO, PIGV, PLEKHG2, PNKP, POMGNT1, POMT1,
POMT2, PPP1R15B, PQBP1, PRMT7, PRSS12, PYCR2, RAB18, RAB3GAP1, RAB3GAP2, RAD21, RFT1, ROGDI, SASS6, SATB2, SCAF11, SCN1A, SCN2A, SCN8A, SEMA5A, SETD5, SHANK2, SHANK3, SLC13A5, SLC16A2, SLC1A4,
SLC25A1, SLC26A4, SLC35C1, SLC6A17, SLC9A6, SMARCA2, SMC1A, SMC3, SMOC1, SNAP29, SNX14, SOBP, SPTAN1, SRD5A3, SRGAP3, STIL, STXBP1, SUCLG1, SUFU, TAF13, TBC1D20, TBX1, TCF4, TCTN1, TMEM237,
TMEM67, TPO, TRAPPC9, TRPV4, TSC2, TSHB, TSHR, TUBA1A, UBA5, UBE2A, UBE3A, UBE3B, UQCRQ, UROC1, WDR62, WDR73, WDR81, XIST, ZDHHC15, ZEB2, ZIC1, ZNHIT3, ZSWIM6

Set: Severe mental retardation (I.Q. 20-34)
